# Acute erythroleukemia

Organism: Homo sapiens
Source: Enrichr library Rare Diseases AutoRIF Gene Lists
Set type: genes associated with a disease
Resource: https://amp.pharm.mssm.edu/geneshot/

Genes (64):
EGF, RARS1, MYCN, CD7, KIT, CEBPA, SOX2, DNMT3B, NSD1, CCK, MST1R, CD38, FAS, STAT3, MYB, KLF4, TEC, CD33, PCNA, GSK3B, NRAS, MLN, NANOG, BAX, TP53,
MPO, DPPA2, CD34, PML, CD4, ACR, SF3B1, F3, SPI1, GPM6B, CD3E, TNF, JAK2, REN, GATA1, SRC, VIM, GATA2, NPM1, EZH2, JAK1, MYC, CDKN1A, CD14, PBX2,
EPO, LYN, VENTX, DPPA4, EPOR, HP, NUP98, NUP214, CD8A, FLT3, BCR, NUP88, CD19, GRP
